# IKZF1 (IKAROS family zinc finger 1)

Organism: Homo sapiens
Source: ChEA3 tissue library, upper GI
Content: genes co-expressed with the factor in samples of this tissue

Co-expressed genes (300):
TPSD1 TPSB2 GATA2 TFCP2L1 RP1-47A17.1 SPATA31H1 H2AC7 TATDN2P2 RP5-875O13.7 CH17-60O17.7 SYPL2 ABC13-47488600E17.1 CEACAM3 RP11-198M15.1 ATP5F1AP2 IGHV3OR16-13 NUDT19P5 LONRF2P2 AC027612.4 GTF2IP3 ZNF209P CTB-187L3.1 RP11-259G18.1 RP11-341D18.5 IL6STP1
CTD-2370N5.3 SYCE1 TNFRSF17 DENND11 FRG1FP RP11-557J10.3 AC005795.1 HNRNPMP1 CTC-429P9.4 RP13-383K5.4 IGHV3-23 PSD4 DPH3P1 TMPRSS6 SLC25A1P5 ALPK3 PBX2P1 PEBP4 VSIG8 RP11-51L5.7 IGKV1-9 ARHGEF37 SGK1 SACK1F IGHD
CIBAR1P1 F5 MGAT5 TBC1D16 AKAP5 SSTR1 SLA NCR3LG1 INSL3 RP11-10G12.2 JADE2 SPPL2B TPSAB1 TMEM217 SIGLEC1 ADAM8 DPP9 CMTM4 ASB1 MCTP1 RAB11FIP4 TRIM25 DNASE1L2 ELAPOR1 CASTOR2
GFI1 NPFFR1 RP3-468K18.7 CHRDL2 TNFSF13B CCDC85C UST FOXK1 GDF9 C22orf23 SLC5A5 RPRD2 TPM3P6 PDXK ITGAL IFNLR1 KLF13 WBP1L IL10RA KLHL11 RP11-152F13.13 SPTB TMEM86B SRP68 ARAP1
MAGED4 H4C16 RPL21 TMC5 UQCRFS1P1 EIF4A2 HS6ST1P1 RP11-497H16.8 MAST1 AMER1 UBAP2L TAGLN2P1 MAP3K8 PROCA1 UNC5B PDILT WFDC11 MAPK13 RACK1 NPM1P14 RP11-345J4.3 AL135787.1 TMEM198B MYRIP INSIG1
AC009299.5 ITGAM HIPK2 MAST3 MAVS ZNF460 CSNK2A3 VMP1 MCM9 IGKV1-12 SETP5 SELL LCN10 UBAP2 H2BP1 TMEM267 RPL6P27 RGS1 GAS2L1 C19orf48P RDH12 LCP2 TBC1D13 DKC1 CCAR1
GRAMD4 STAG3L1 H4C5 ZNF778 HES7 EDEM1 FBXW4P1 BLTP2 MARK2 TMEM181 AF131216.1 ARRB1 ADCY9 GIMAP5 SOWAHB DNAJC5 ATP8B4 TGFBRAP1 CSKMT S1PR1 PTGER4 SNHG32 TMEM94 NOP53 DOCK2
GNL3 MNT C2CD4B ARPC4-TTLL3 TAF1D IMPDH1P10 WBP1 RPL3 CCR2 SPN LLGL1 ZGPAT NDUFS7 CD2 SCAND3 MTHFR ST18 AHCYL2 MOB3A HCLS1 MEPCE ASAP2 MYL4 ITGB3 HIGD1A
SPI1 ZMYM2 APOBR PCID2 RPL23A MGAT3 H2BC6 ZMYND19 AC009487.6 CTD-2561J22.2 KIF21B RPL7P21 KLF15 SLC45A4 MNMIP1 C2orf42 DDX39B TMEM87B SLC2A3P1 AAK1 IGHV3-74 SLC9A2 TRO UCK2 SLC29A4
RTN2 ISLR2 SMPD1 ARRDC2 ACCS KLHL36 CD74 EIF2AK3 BLTP3A SLC18A1 WDR81 SRGN C1orf74 ITPKA CUX1 CIAPIN1 RUBCN TADA2B FIGNL2 NRTN RP11-347C12.3 XYLT1 CTC1 ZNF75A TPT1P10
CST7 RP11-147K6.1 SOX5P1 SLC9A5 RPL12P31 SIAE RTL1 EBI3 GDF7 CSF2RB USP54 CD48 PCDHB9 C6orf62 RP3-341D10.1 SLC25A15 RP11-1166P10.8 MTND5P2 FOSL2 SECTM1 TMEM107 MMP24OS FOXA3 MS4A6E PHB2
QSOX1 KCNAB2 RIN2 KCNK13 MGAT1 TSC2 RIN3 MTCO1P28 H2AC17 CDC5L RPS7P12 MICOS10-NBL1 HEY2 GOLGA6L1 MEGF8 MBP RP11-701H24.9 DAXX UNC119B EEF1A1P5 ZSCAN20 AC009091.1 GPBAR1 AF228730.13 SH3BP2
